Gene list: Leukemia, Myelomonocytic, Juvenile
Species: Homo sapiens
Database: Harmonizome dataset CTD Gene-Disease Associations
Link: http://ctdbase.org/detail.go?type=disease&acc=MESH:D054429
Set type: disease
Association: gene-disease associations by manual literature curation
Measurement: association by literature curation

Genes (8):
- PTPN11 (protein tyrosine phosphatase non-receptor type 11)
- SETBP1 (SET binding protein 1)
- JAK3 (Janus kinase 3)
- ARHGAP26 (Rho GTPase activating protein 26)
- CBL (Cbl proto-oncogene)
- NRAS (NRAS proto-oncogene, GTPase)
- NF1 (neurofibromin 1)
- CSF2 (colony stimulating factor 2)
